Gene list: ghrl
Species: Homo sapiens
Database: Harmonizome dataset GeneRIF Biological Term Annotations
Description: ghrelin/obestatin prepropeptide. This gene encodes the ghrelin-obestatin preproprotein that is cleaved to yield two peptides, ghrelin and obestatin. Ghrelin is a powerful appetite stimulant and plays an important role in energy homeostasis. Its secretion is initiated when the stomach is empty, whereupon it binds to the growth hormone secretagogue receptor in the hypothalamus which results in the secretion of growth hormone (somatotropin). Ghrelin is thought to regulate multiple activities, including hunger, reward perception via the mesolimbic pathway, gastric acid secretion, gastrointestinal motility, and pancreatic glucose-stimulated insulin secretion. It was initially proposed that obestatin plays an opposing role to ghrelin by promoting satiety and thus decreasing food intake, but this action is still debated. Recent reports suggest multiple metabolic roles for obestatin, including regulating adipocyte function and glucose metabolism. Alternative splicing results in multiple transcript variants. In addition, antisense transcripts for this gene have been identified and may potentially regulate ghrelin-obestatin preproprotein expression. [provided by RefSeq, Nov 2014] (NCBI Entrez Gene Database, 51738)
Set type: biological term
Association: gene-biological term associations from literature-supported statements describing functions of genes
Measurement: association by literature curation

Genes (9):
- IGF1 (insulin like growth factor 1)
- GHRL (ghrelin and obestatin prepropeptide)
- SOCS3 (suppressor of cytokine signaling 3)
- STAT3 (signal transducer and activator of transcription 3)
- LEPR (leptin receptor)
- AGRP (agouti related neuropeptide)
- HTR2A (5-hydroxytryptamine receptor 2A)
- GHSR (growth hormone secretagogue receptor)
- NPY5R (neuropeptide Y receptor Y5)
